abnormal lateral ganglionic eminence morphology
Mus musculus, Mouse Genome Informatics, Mammalian Phenotype annotations of single-gene genotypes

any structural anomaly of a distinct elevation of a transient proliferating cell mass of the fetal subventricular zone; this mass contributes most of its cells to the striatum; however, neocortex, thalamus, septum and olfactory bulb neurons are also partly derived from the LGE

Identifier: MP:0004277
Synonyms: abnormal LGE
Parent terms: is a abnormal embryonic/fetal subventricular zone morphology

Genes whose perturbation gives this phenotype (10):
- Ebf1 (early B cell factor 1): Ebf1<tm1Rug>/Ebf1<tm1Rug> PMID:10556054
- Gsx2 (GS homeobox 2): Gsx2<tm1Ssp>/Gsx2<tm1Ssp> PMID:9398437
- Id4 (inhibitor of DNA binding 4): Id4<tm1Fsky>/Id4<tm1Fsky> PMID:15882580
- Ift88 (intraflagellar transport 88): Ift88<cbbs>/Ift88<tm1.1Bky> PMID:19036983
- Nosip (nitric oxide synthase interacting protein): Nosip<Gt(OST138992)Lex>/Nosip<Gt(OST138992)Lex> PMID:25546391
- Nr2e1 (nuclear receptor subfamily 2, group E, member 1): Nr2e1<tm1Rtyu>/Nr2e1<tm1Rtyu> PMID:12571103
- Prdm15 (PR domain containing 15): Prdm15<tm1a(EUCOMM)Wtsi>/Prdm15<tm1a(EUCOMM)Wtsi> PMID:31950080
- Psen1 (presenilin 1): Psen1<tm1Shn>/Psen1<tm1Shn> PMID:9160754; Psen1<tm4.1Shn>/Psen1<tm4.1Shn> PMID:25741723; Psen1<tm5.1Shn>/Psen1<tm5.1Shn> PMID:25741723
- Vax1 (ventral anterior homeobox 1): Vax1<tm1Grl>/Vax1<tm1Grl> PMID:15590934
- Wdfy3 (WD repeat and FYVE domain containing 3): Wdfy3<disc>/Wdfy3<disc> PMID:25198012
